Organism: Homo sapiens
Source: Enrichr library Rare Diseases AutoRIF Gene Lists
Set type: genes associated with a disease
Resource: https://amp.pharm.mssm.edu/geneshot/

Genes (107):
ABO, ACADVL, ADCYAP1, AFP, APCS, APP, AQP4, ARC, ASL, BAD, BDNF, C3, C4A, C4B, C6, CA2, CACNA1C, CAD, CALM2, CARS1, CASP3, CAV3, CCS, CD34, CD4,
CD68, CFP, CGA, CHAT, CHRNA7, CPT1A, CPT2, CRLF1, CRP, DBH, DPT, DSP, EN2, ERG, FAS, FEV, FOS, GAP43, GFAP, GLA, GLRA1, GLRB, GPD1L, HP, HTT,
IHH, IL10, INA, KCNE1, KCNE2, KCNH2, KCNH6, KCNJ2, KCNQ1, KIN, KIT, KY, LMX1B, MAL, MAOA, MBP, MSC, MSN, MYBPC3, MYH7, NAV1, NEB, NODAL, NPS, NTS,
NUCLEOLIN, PCNA, PHOX2B, PIP, PKP2, PNMT, POLE, POMC, RHO, RYR1, RYR2, RYR3, SCD, SCN1A, SCN1B, SCN3B, SCN4B, SCN5A, SLC22A5, SLC6A4, SLC9A3, SNTA1, SRI, STAR, TLE5,
TNF, TNNT2, TPH2, TPM3, TST, TYR, VIP

Gene list: Sudden infant death syndrome
